Gene list: mitochondrial outer membrane
Species: Homo sapiens
Database: Harmonizome dataset LOCATE Curated Protein Localization Annotations
Description: The outer, i.e. cytoplasm-facing, lipid bilayer of the mitochondrial envelope. (Gene Ontology, GO_0005741)
Link: http://locate.imb.uq.edu.au/searchpages/HumanGO:0005741.shtml
Set type: cellular component
Association: protein-cellular component associations from low-throughput or high-throughput protein localization assays
Measurement: association by data aggregation

Genes (24):
- ABCB6 (ATP binding cassette subfamily B member 6 (LAN blood group))
- ACSL1 (acyl-CoA synthetase long chain family member 1)
- ACSL3 (acyl-CoA synthetase long chain family member 3)
- ACSL4 (acyl-CoA synthetase long chain family member 4)
- ACSL5 (acyl-CoA synthetase long chain family member 5)
- ACSL6 (acyl-CoA synthetase long chain family member 6)
- AKAP1 (A-kinase anchoring protein 1)
- ATP1A1 (ATPase Na+/K+ transporting subunit alpha 1)
- BAD (BCL2 associated agonist of cell death)
- BCL2 (BCL2 apoptosis regulator)
- BCL2L1 (BCL2 like 1)
- CPT1B (carnitine palmitoyltransferase 1B)
- CPT1C (carnitine palmitoyltransferase 1C)
- CYB5R3 (cytochrome b5 reductase 3)
- HK2 (hexokinase 2)
- MAOB (monoamine oxidase B)
- MFN1 (mitofusin 1)
- MGST1 (microsomal glutathione S-transferase 1)
- MTX1 (metaxin 1)
- MTX2 (metaxin 2)
- TOMM22 (translocase of outer mitochondrial membrane 22)
- TOMM34 (translocase of outer mitochondrial membrane 34)
- TOMM70 (translocase of outer mitochondrial membrane 70)
- TSPO (translocator protein)
